Organism: Homo sapiens
Source: GenCC gene-disease validity submissions

Genes (1):
- KY (kyphoscoliosis peptidase): supportive (autosomal recessive, Orphanet) PMID:28488683

Disease: kyphoscoliosis-lateral tongue atrophy-hereditary spastic paraplegia syndrome
Identifier: MONDO:0044648
